# Inositol phosphate metabolism

Organism: Rattus norvegicus
Source: Reactome, Enrichment Map gene sets
Note: members projected from human orthologs

Genes (44):
- Isyna1 (inositol-3-phosphate synthase 1)
- Ocrl (OCRL, inositol polyphosphate-5-phosphatase)
- Minpp1 (multiple inositol-polyphosphate phosphatase 1)
- Ip6k2 (inositol hexakisphosphate kinase 2)
- Synj1 (synaptojanin 1)
- Itpkb (inositol-trisphosphate 3-kinase B)
- Inpp4a (inositol polyphosphate-4-phosphatase type I A)
- Nudt3 (nudix hydrolase 3)
- Plcd3 (phospholipase C, delta 3)
- Pld4 (phospholipase D family, member 4)
- Plcb2 (phospholipase C, beta 2)
- Inpp5d (inositol polyphosphate-5-phosphatase D)
- Plcd1 (phospholipase C, delta 1)
- Impa2 (inositol monophosphatase 2)
- Plcb4 (phospholipase C, beta 4)
- Ip6k3 (inositol hexakisphosphate kinase 3)
- Plcd4 (phospholipase C, delta 4)
- Plcz1 (phospholipase C, zeta 1)
- Inpp4b (inositol polyphosphate-4-phosphatase type II B)
- Ippk (inositol-pentakisphosphate 2-kinase)
- Itpk1 (inositol-tetrakisphosphate 1-kinase)
- Impa1 (inositol monophosphatase 1)
- Inpp5b (inositol polyphosphate-5-phosphatase B)
- Plce1 (phospholipase C, epsilon 1)
- Ppip5k1 (diphosphoinositol pentakisphosphate kinase 1)
- Inpp5j (inositol polyphosphate-5-phosphatase J)
- Ipmk (inositol polyphosphate multikinase)
- Pten (phosphatase and tensin homolog)
- Inpp1 (inositol polyphosphate-1-phosphatase)
- Ppip5k2 (diphosphoinositol pentakisphosphate kinase 2)
- Inppl1 (inositol polyphosphate phosphatase-like 1)
- Plcb1 (phospholipase C beta 1)
- Itpkc (inositol-trisphosphate 3-kinase C)
- Inpp5a (inositol polyphosphate-5-phosphatase A)
- Plch1 (phospholipase C, eta 1)
- Plcb3 (phospholipase C beta 3)
- Plcg2 (phospholipase C, gamma 2)
- Calm3 (calmodulin 3)
- Plch2 (phospholipase C, eta 2)
- Plcg1 (phospholipase C, gamma 1)
- Miox (myo-inositol oxygenase)
- Nudt4 (nudix hydrolase 4)
- Ip6k1 (inositol hexakisphosphate kinase 1)
- Itpka (inositol-trisphosphate 3-kinase A)

Identifier: 10186075
